Disease: leishmaniasis
Species: Mus musculus
Database: Rat Genome Database disease ontology annotations
Description: A parasitic protozoa infectious disease that involves infection caused by protozoan parasite of the genus Leishmania, which is transmitted by the bite of sand fly (subfamily Phlebotominae).
Identifier: DOID:9065
Synonyms: leishmaniases
Parent terms: is a parasitic protozoa infectious disease; is a Euglenozoa Infections; is a Parasitic Skin Diseases
Child terms with annotated genes: cutaneous leishmaniasis (30); visceral leishmaniasis (35)
Evidence codes: IDA direct assay; IEP expression pattern; IMP mutant phenotype; ISO sequence orthology

Genes annotated directly (25):
- Ager (advanced glycosylation end product-specific receptor): IEP PMID:25014011
- Arg1 (arginase, liver): ISO from CTD PMID:21232540
- Btk (Bruton agammaglobulinemia tyrosine kinase): susceptibility, IMP PMID:28783468
- C3 (complement component 3): IMP PMID:15378355
- Ccr2 (C-C motif chemokine receptor 2): IMP PMID:10899907
- Ccr5 (C-C motif chemokine receptor 5): ISO PMID:17457607 | disease progression, IMP PMID:10553079
- Crp (C-reactive protein, pentraxin-related): ISO from CTD PMID:17218153
- Dusp1 (dual specificity phosphatase 1): treatment, IMP PMID:21471446
- Dusp6 (dual specificity phosphatase 6): treatment, IMP PMID:21471446
- Ifng (interferon gamma): ISO from CTD PMID:16540374; ISO PMID:2145107
- Il10 (interleukin 10): ISO from CTD PMID:16540374
- Il18 (interleukin 18): ISO from CTD PMID:16879623 | treatment, IDA PMID:10768930
- Il2 (interleukin 2): IDA PMID:6224858
- Il21 (interleukin 21): exacerbates, IEP PMID:22429963
- Il27 (interleukin 27): exacerbates, IMP PMID:25466588
- Il4 (interleukin 4): ISO PMID:2145107 | treatment, IMP PMID:2521244
- Il6 (interleukin 6): ISO from CTD PMID:16540374
- Itgb2 (integrin beta 2): ameliorates, IMP PMID:14502280
- Mcl1 (myeloid cell leukemia sequence 1): ISO from CTD PMID:26670606
- Slc6a4 (solute carrier family 6 (neurotransmitter transporter, serotonin), member 4): ISO PMID:23989888
- Tnf (tumor necrosis factor): ISO from CTD PMID:16540374
- Tnfrsf18 (tumor necrosis factor receptor superfamily, member 18): ISO from CTD PMID:20139272
- Tnfsf4 (tumor necrosis factor (ligand) superfamily, member 4): ISO from CTD PMID:10637281
- Trem1 (triggering receptor expressed on myeloid cells 1): severity, IMP PMID:24453980
- Vdr (vitamin D (1,25-dihydroxyvitamin D3) receptor): IMP PMID:17551101

Further genes annotated to more specific terms (41):
Il2rb, Csf2, Cd163, Il23a, Il17a, Klrk1, Stat4, Ltb, Cd274, Cxcl15, Pik3cd, Il13, Cd40, Sod1, H2-Eb1, H2-Aa, Slc11a1, Tlr9, Lta, Cxcl10, Aicda, Irf5, Cat, Foxp3, Il10ra,
Mbl2, Ccr3, Il1b, Col1a1, Ccl2, Mir155, Nfe2l2, Ccl4, Mmp2, Cd40lg, Tlr4, Hmox1, Ccr1, Mir21a, Pdcd1lg2, Tlr2
